Organism: Homo sapiens
Source: ChEA3 tissue library, prostate
Content: genes co-expressed with the factor in samples of this tissue

Co-expressed genes (300):
AC010547.9, ANOS2P, CD99P1, CELF6, CADM3, CCDC196, RP11-23J9.7, KIZ, GPR65, EEF1DP7, CYP2G1P, RP11-157L3.6, CHST4, CAPN3, ZFP90, NKAPP1, RP11-403I13.4, DMBT1, RP11-236F9.2, ADAM20P1, RPL23AP51, RP11-206L10.8, CEP164P1, RPL23AP11, CLDN34,
RP11-407P15.1, TPTE2P5, BMS1P2, ANKFN1, DEFB109B, OR8T1P, RP11-382B18.5, OR5BK1P, RP11-741G21.1, BBOF1, PARGP1, RP13-33H18.1, PARP4P3, AC025263.3, RP11-303G3.6, RP11-433C9.3, CASP8AP2, BPIFB9P, CLCP1, RP11-15B24.3, GS1-124K5.8, RP11-481L19.3, NR2E3, HSFY2, RP11-605P22.1,
EEF1DP2, CLEC19A, REG3A, ALPI, RP11-697N18.3, LINC00674, CR848007.2, RP11-192I24.1, NFATC3, PPP1R2P1, CSH1, CSH2, RP13-210D15.9, ACKR5, RP11-182J1.14, BMS1P7, RP11-727A23.8, RP11-403P17.5, ARSLP1, RP11-1221G12.2, PKD1L3, GLUD1P6, DEFB131A, WFIKKN2, RP5-937E21.8,
CTD-2313N18.7, RP11-64D22.5, CTD-2666L21.1, RP11-795F19.5, AC004381.8, SPINK13, GOLGA8M, XX-FW81066F1.2, RP11-506K19.1, RP11-586K12.13, RP4-809F18.1, IDI2, SUGT1P2, PFN1P3, SIGLEC6, CTD-2547E10.6, BMS1P21, BMS1P3, OR5BT1P, SLC6A21P, SIGLEC22P, AC055876.1, CSPG4P5, AC007228.8, TMEM247,
ULK4P1, MRPL35P3, ADGRG3, GOLGA2P2Y, RP11-343C2.7, IGKJ2, AP005242.1, RP11-536C10.20, RP11-123K3.4, OR6E1P, RP13-228J13.10, RP11-508N22.9, SMURF2P1, PGA5, KLF17P2, AC073135.8, CICP6, GOLGA8O, AC005779.2, RP1-172N19.1, ABCB1, ULK4P2, TEX21P, OR2A1, RP13-210D15.4,
FAM74A3, RP11-848P1.9, SUGT1, AC016582.2, RP11-402G3.5, RP11-1223D19.1, RP11-885B4.2, ANTXRLP1, ANKRD62P1, CLEC20A, ZNF512, LDC1P, CYP4A26P, RP11-55J15.2, RP11-402G3.3, RBMY2BP, DEFB109D, AC093063.2, TRGV1, RAB40AL, IDSP1, TRDC, RP11-193F5.4, FAM238A, RP11-844P9.2,
C5orf67, CTXN2, CCDC33, RP11-77K12.5, RP11-474N8.9, CTD-2285G11.1, RP11-69H7.2, TSSK1B, SUGT1P1, RP11-23J9.6, CTD-2649C14.1, RP11-145E5.5, AC023908.1, RP11-100G15.10, OR5E1P, RP11-342A23.1, RP4-614O4.11, STRIP1, UBE2Q2P6, GS1-600G8.4, ENDOU, ENPP7P7, MRPS31P4, ZFP92, GPR79P,
OR7E101P, PGBD4P3, INHCAP, OR9K1P, ZNF839P1, RP11-295P9.13, RP11-505K9.4, TCAF2P1, TRGV5, TBC1D26, EIF4ENIF1, REP15, SAA2-SAA4, PCBP2, NME2P1, SMIM2, IL21, OR7E12P, PYY2, AC090774.2, UBE2Q2P11, RP11-215A19.2, AC010642.2, GS1-114I9.3, BMS1P4,
DASS-23B5.1, RP11-403F21.4, PTP4A1P6, PPP1R2P4, RP3-370M22.8, AP002884.2, RP11-536C10.12, ANKRD18CP, RAB40A, MOXD2P, RP11-392E22.5, ENPP7P3, RP11-100G15.12, CHMP4A, ZCCHC18, BLID, IMPA1P1, GS1-259H13.13, IGKJ1, RP11-369J21.13, ENPP7P1, ATXN3L, RPL13P6, SRP54-AS1, RP11-73B2.6,
GCSHP3, FDPSP7, HCG27, UBE2Q2P16, RP11-141C7.5, AL365273.1, FGF7, FGF10, RP11-401E9.3, RRN3P2, BCRP7, RP11-529H20.3, SPDYE18, ACOT6, MRPL42P4, RP11-98L5.5, SEPTIN7P6, RP11-212P7.1, FAM90A2P, ATE1OSP, GRIFIN, KRT8P47, HMGN2P27, VPS11, CTB-161M19.2,
RP11-727A23.1, ENPP7P4, KCNE5, ZNF705A, RP11-266K4.1, RP11-477J21.2, LILRA4, ESRRAP2, RP11-404P21.9, ACSM5, GIMD1, PRSS51, MMP12, RP1-37E16.12, RP11-574E24.3, PDXDC2P, OR5AH1P, CTXND1, MALRD1, FIGNL2, FAM187B2P, PTCHD3P1, OR10AB1P, MIPEPP3, RNF186,
CSPG4P13, RPL23AP53, ZNF550, RP11-89K11.1, C3orf85, RP11-632K20.2, DEFB109A, RP11-81A22.5, RPSAP41, LGALS9DP, ZNF839, SUGT1P3, SPTLC1P1, RP11-141C7.2, ADH1A, LGALS17A, OR7E126P, AC009120.3, RNY4P13, RP11-346J10.2, RP11-458D21.5, PIK3R6, ASXL3, AF011889.5, RP11-330M2.4

Transcription factor: ZNF23 (zinc finger protein 23)
